Organism: Homo sapiens
Source: Harmonizome dataset GAD Gene-Disease Associations
Set type: disease
Association: gene-disease associations curated from genetic association studies
Measurement: genetic association by data aggregation from genome-wide association and other genetic association studies

Genes (10):
- ADH1B (alcohol dehydrogenase 1B (class I), beta polypeptide)
- ADH1C (alcohol dehydrogenase 1C (class I), gamma polypeptide)
- ALDH2 (aldehyde dehydrogenase 2 family member)
- GSTM1 (glutathione S-transferase mu 1)
- GSTT1 (glutathione S-transferase theta 1)
- HFE (homeostatic iron regulator)
- IL10 (interleukin 10)
- IL1RN (interleukin 1 receptor antagonist)
- TGFB1 (transforming growth factor beta 1)
- TNF (tumor necrosis factor)

Gene set: alcoholic liver diseases; liver diseases, alcoholic
disease cluster belonging to disease group unknown (Genetic Association Database)
